Organism: Danio rerio
Source: FishEnrichr library GO Cellular Component 2018
Set type: genes annotated to a Gene Ontology cellular component

Genes (39):
- ndufaf3 (NADH:ubiquinone oxidoreductase complex assembly factor)
- timm44 (translocase of inner mitochondrial membrane 44 homolog (yeast))
- dhodh (dihydroorotate dehydrogenase)
- afg3l2 (AFG3 like matrix AAA peptidase subunit 2)
- psen2 (presenilin 2)
- si:ch1073-174d20
- mtfp1 (mitochondrial fission process 1)
- cyp11a1.2 (cytochrome P450 family 11 subfamily A member 1, tandem duplicate 2)
- uqcrc2b (ubiquinol-cytochrome c reductase core protein 2b)
- coq9 (coenzyme Q9 homolog (S. cerevisiae))
- mrpl32 (mitochondrial ribosomal protein L32)
- yme1l1b (YME1-like 1b)
- ttc19 (tetratricopeptide repeat domain 19)
- agk (acylglycerol kinase)
- timm50 (translocase of inner mitochondrial membrane 50 homolog (S. cerevisiae))
- letm1 (leucine zipper and EF-hand containing transmembrane protein 1)
- mrpl12 (mitochondrial ribosomal protein L12)
- mrs2 (magnesium transporter MRS2)
- letmd1 (LETM1 domain containing 1)
- slc25a26 (solute carrier family 25 member 26)
- si:dkey-82o10
- cox20 (cytochrome c oxidase assembly factor COX20)
- cyp11c1 (cytochrome P450, family 11, subfamily C, polypeptide 1)
- sod2 (superoxide dismutase 2, mitochondrial)
- uqcc2 (ubiquinol-cytochrome c reductase complex assembly factor 2)
- cox15 (cytochrome c oxidase assembly factor COX15)
- pmpca (peptidase, mitochondrial processing subunit alpha)
- abcb7 (ATP binding cassette subfamily B member 7)
- yme1l1a (YME1-like 1a)
- chchd6a (coiled-coil-helix-coiled-coil-helix domain containing 6a)
- coq7 (coenzyme Q7, hydroxylase)
- atp5f1e (ATP synthase F1 subunit epsilon)
- tmem65 (transmembrane protein 65)
- cyp11a1.1 (cytochrome P450 family 11 subfamily A member 1, tandem duplicate 1)
- slc25a55a (solute carrier family 25 member 55a)
- timm10 (translocase of inner mitochondrial membrane 10 homolog (yeast))
- letm2 (leucine zipper and EF-hand containing transmembrane protein 2)
- uqcrc2a (ubiquinol-cytochrome c reductase core protein 2a)
- alas2 (5'-aminolevulinate synthase 2)

Gene list: mitochondrial inner membrane (GO:0005743)
